Set: nucleoside-diphosphatase activity (GO:0017110)
Species: Caenorhabditis elegans
Database: WormEnrichr library Coexpression Predicted GO Molecular Function 2018
Set type: genes predicted for the term from their co-expression with genes already linked to it

Genes (115):
- acox-1.4 (Acyl-coenzyme A oxidase acox-1.4)
- algn-2 (Alpha-1,3/1,6-mannosyltransferase ALG2)
- app-1 (Xaa-Pro aminopeptidase app-1)
- asp-4 (Aspartic protease 4)
- bli-4 (Endoprotease bli-4)
- C06A6.4 (N-acyl-aliphatic-L-amino acid amidohydrolase)
- C47E12.2 (ADP/ATP translocase)
- C55B6.1 (Carbohydrate kinase FGGY C-terminal domain-containing protein;Glycerol kinase)
- ced-7 (ABC transporter ced-7;ABC transporter domain-containing protein)
- cgt-3 (Ceramide glucosyltransferase 3)
- ckb-2 (Choline kinase B2)
- coq-8 (Atypical kinase coq-8, mitochondrial)
- ctsa-1.1 (Serine carboxypeptidase ctsa-1.1)
- cyp-33C7 (CYtochrome P450 family)
- cyp-34A9 (CYtochrome P450 family)
- cyp-35A2 (CYtochrome P450 family)
- dhcr-24 (Delta(24)-sterol reductase;Delta(24)-sterol reductase homolog dhcr-24)
- dhgd-1 (D-2-hydroxyglutarate dehydrogenase, mitochondrial)
- dhhc-3 (Palmitoyltransferase)
- dhod-1 (Dihydroorotate dehydrogenase (quinone), mitochondrial)
- dhs-3 (Protein dhs-3)
- drp-1 (Dynamin-1-like protein drp-1)
- dut-1 (dUTP diphosphatase)
- dyci-1 (WD_REPEATS_REGION domain-containing protein)
- ech-1.2 (Trifunctional enzyme subunit alpha, mitochondrial)
- edc-3 (DFDF domain-containing protein)
- eef-1G (putative elongation factor 1-gamma)
- eif-2A (Eukaryotic translation initiation factor 2A)
- eif-3.L (Eukaryotic translation initiation factor 3 subunit L)
- elo-1 (Long chain fatty acid elongase 1)
- elo-6 (Long chain fatty acid elongase 6)
- ept-1 (EthanolaminePhosphoTransferase 1 homolog)
- exos-8 (Ribosomal RNA-processing protein 43)
- F13H10.3 (Amino acid transporter transmembrane domain-containing protein;Sodium-coupled neutral amino acid transporter 9 homolog)
- F16B12.7 (Protein kinase domain-containing protein)
- F19C7.2 (Serine protease K12H4.7)
- F26H9.5 (putative phosphoserine aminotransferase)
- F35C8.5 (Cholesterol 25-hydroxylase-like protein)
- F47B7.2 (Sulfhydryl oxidase)
- F56F10.1 (Putative serine protease F56F10.1)
- fars-1 (phenylalanine--tRNA ligase)
- fat-2 (Delta(12) fatty acid desaturase fat-2;Fatty acid desaturase)
- fat-4 (Delta(5) fatty acid desaturase fat-4)
- fat-6 (Delta(9)-fatty-acid desaturase fat-6)
- fbxl-2 (F-box domain-containing protein)
- fkb-8 (peptidylprolyl isomerase)
- gba-1 (Putative glucosylceramidase 1)
- gcp-2.1 (Glutamate carboxypeptidase 2 homolog)
- ges-1 (Gut esterase 1)
- gly-13 (Putative alpha-1,3-mannosyl-glycoprotein 2-beta-N-acetylglucosaminyltransferase)
- gna-2 (glucosamine-phosphate N-acetyltransferase)
- gpdh-2 (Glycerol-3-phosphate dehydrogenase;putative glycerol-3-phosphate dehydrogenase 2)
- gsr-1 (Glutathione reductase, mitochondrial)
- gstk-1 (Glutathione S-transferase kappa 1)
- haf-3 (ABC transmembrane type-1 domain-containing protein)
- hpo-13 (Non-lysosomal glucosylceramidase)
- hyl-2 (Ceramide synthase hyl-2)
- ify-1 (Securin-like protein)
- imp-1 (IntraMembrane Protease (IMPAS) family)
- imp-2 (Intramembrane protease 2)
- imp-3 (IntraMembrane Protease (IMPAS) family)
- inx-16 (Innexin-16)
- lgmn-1 (legumain)
- mig-23 (Nucleoside-diphosphatase mig-23)
- misc-1 (Mitochondrial 2-oxoglutarate/malate carrier protein)
- mogs-1 (Mannosyl-oligosaccharide glucosidase)
- mrp-5 (Multidrug resistance-associated protein 5)
- nduf-9 (NADH dehydrogenase)
- nmrk-1 (Molybdopterin synthase catalytic subunit)
- nstp-2 (UDP-xylose and UDP-N-acetylglucosamine transporter)
- oatr-1 (putative ornithine aminotransferase, mitochondrial)
- ostb-1 (Dolichyl-diphosphooligosaccharide--protein glycosyltransferase 48 kDa subunit)
- paa-1 (putative serine/threonine-protein phosphatase PP2A regulatory subunit)
- pam-1 (Puromycin-sensitive aminopeptidase)
- patr-1 (Protein PAT1 homolog 1)
- pcm-1 (Protein-L-isoaspartate O-methyltransferase)
- pdi-3 (Protein disulfide-isomerase)
- pgp-3 (Multidrug resistance protein pgp-3)
- pink-1 (Serine/threonine-protein kinase pink-1, mitochondrial)
- popl-7 (Protein kish)
- ppk-3 (1-phosphatidylinositol-3-phosphate 5-kinase)
- ribo-1 (Dolichyl-diphosphooligosaccharide--protein glycosyltransferase subunit 1)
- rpa-1 (putative replication factor A 73 kDa subunit)
- rpt-2 (putative 26S proteasome regulatory subunit 4)
- rpt-3 (putative 26S proteasome regulatory subunit 6B)
- rsa-1 (Serine/threonine-protein phosphatase 2A regulatory subunit rsa-1)
- ruvb-1 (RuvB-like 1)
- sel-10 (F-box/WD repeat-containing protein sel-10)
- skpt-1 (F-box domain-containing protein)
- spl-1 (Sphingosine-1-phosphate lyase)
- spn-4 (RRM domain-containing protein)
- spo-11 (DNA topoisomerase (ATP-hydrolyzing);Meiotic recombination protein spo-11)
- srp-7 (Serpin domain-containing protein)
- stt-3 (Dolichyl-diphosphooligosaccharide--protein glycosyltransferase subunit stt-3)
- T02G5.7 (Acetyl-CoA C-acetyltransferase)
- T26C5.3 (Acetyl-coenzyme A transporter 1)
- tiam-1 (DH domain-containing protein)
- tut-2 (Cytoplasmic tRNA 2-thiolation protein 2)
- ubc-7 (putative ubiquitin-conjugating enzyme E2 7)
- ubq-1 (Ubiquitin-related)
- ugt-1 (glucuronosyltransferase)
- ugt-12 (glucuronosyltransferase)
- ugt-17 (glucuronosyltransferase)
- ugt-41 (glucuronosyltransferase)
- ugt-58 (Putative UDP-glucuronosyltransferase ugt-58)
- ugt-62 (UDP-glucuronosyltransferase)
- vem-1 (Protein vem-1)
- vglu-3 (putative vesicular glutamate transporter vglu-3)
- vha-6 (V-type proton ATPase 116 kDa subunit a 3)
- vps-16 (Vacuolar protein sorting-associated protein 16 homolog)
- vps-41 (Vacuolar protein sorting-associated protein 41 homolog)
- Y38A10A.7 (N-alpha-acetyltransferase 40)
- Y7A5A.1 (Delta(24)-sterol reductase)
- zipt-2.1 (Zinc transporter ZIP3)
- ZK686.3 (putative dolichyl-diphosphooligosaccharide--protein glycosyltransferase subunit 3)
